# lkb1

Organism: Homo sapiens
Source: Harmonizome dataset GeneRIF Biological Term Annotations
Set type: biological term
Association: gene-biological term associations from literature-supported statements describing functions of genes
Measurement: association by literature curation

Genes (83):
- ACACA (acetyl-CoA carboxylase alpha)
- ACACB (acetyl-CoA carboxylase beta)
- ADIPOQ (adiponectin, C1Q and collagen domain containing)
- ADRM1 (ADRM1 26S proteasome ubiquitin receptor)
- AICDA (activation induced cytidine deaminase)
- AKT1 (AKT serine/threonine kinase 1)
- ARHGEF18 (Rho/Rac guanine nucleotide exchange factor 18)
- ATM (ATM serine/threonine kinase)
- BRSK1 (BR serine/threonine kinase 1)
- BRSK2 (BR serine/threonine kinase 2)
- CAB39 (calcium binding protein 39)
- CAMKK2 (calcium/calmodulin dependent protein kinase kinase 2)
- CDC37 (cell division cycle 37, HSP90 cochaperone)
- CDC42 (cell division cycle 42)
- CDH1 (cadherin 1)
- CDKN1A (cyclin dependent kinase inhibitor 1A)
- CDKN1B (cyclin dependent kinase inhibitor 1B)
- CRTC1 (CREB regulated transcription coactivator 1)
- CSK (C-terminal Src kinase)
- CTNNB1 (catenin beta 1)
- DCT (dopachrome tautomerase)
- EPHA2 (EPH receptor A2)
- ERBB2 (erb-b2 receptor tyrosine kinase 2)
- ESR1 (estrogen receptor 1)
- ETV4 (ETS variant transcription factor 4)
- GIP (gastric inhibitory polypeptide)
- GSK3B (glycogen synthase kinase 3 beta)
- HIF1A (hypoxia inducible factor 1 subunit alpha)
- HSP90AA1 (heat shock protein 90 alpha family class A member 1)
- IGF1R (insulin like growth factor 1 receptor)
- IRS1 (insulin receptor substrate 1)
- LOX (lysyl oxidase)
- LPL (lipoprotein lipase)
- MAPK8 (mitogen-activated protein kinase 8)
- MARK1 (microtubule affinity regulating kinase 1)
- MARK3 (microtubule affinity regulating kinase 3)
- MET (MET proto-oncogene, receptor tyrosine kinase)
- MIF (macrophage migration inhibitory factor)
- MIR155 (microRNA 155)
- MIR451A (microRNA 451a)
- MTOR (mechanistic target of rapamycin kinase)
- MYC (MYC proto-oncogene, bHLH transcription factor)
- NEDD9 (neural precursor cell expressed, developmentally down-regulated 9)
- NFYC (nuclear transcription factor Y subunit gamma)
- NISCH (nischarin)
- NKX2-1 (NK2 homeobox 1)
- NR4A1 (nuclear receptor subfamily 4 group A member 1)
- NRP1 (neuropilin 1)
- PAK1 (p21 (RAC1) activated kinase 1)
- PRKAA1 (protein kinase AMP-activated catalytic subunit alpha 1)
- PRKAA2 (protein kinase AMP-activated catalytic subunit alpha 2)
- PRKAB1 (protein kinase AMP-activated non-catalytic subunit beta 1)
- PTEN (phosphatase and tensin homolog)
- PTGS2 (prostaglandin-endoperoxide synthase 2)
- PTK2 (protein tyrosine kinase 2)
- RAB7A (RAB7A, member RAS oncogene family)
- RET (ret proto-oncogene)
- RHOA (ras homolog family member A)
- SIK1 (salt inducible kinase 1)
- SIK2 (salt inducible kinase 2)
- SIK3 (SIK family kinase 3)
- SIRT1 (sirtuin 1)
- SMAD4 (SMAD family member 4)
- SNRK (SNF related kinase)
- SP1 (Sp1 transcription factor)
- STAT3 (signal transducer and activator of transcription 3)
- STAT5A (signal transducer and activator of transcription 5A)
- STK11 (serine/threonine kinase 11)
- STK11IP (serine/threonine kinase 11 interacting protein)
- STK24 (serine/threonine kinase 24)
- STRADA (STE20 related adaptor alpha)
- TGFB1 (transforming growth factor beta 1)
- TNIP2 (TNFAIP3 interacting protein 2)
- TP53 (tumor protein p53)
- TP63 (tumor protein p63)
- TRIB3 (tribbles pseudokinase 3)
- TSC1 (TSC complex subunit 1)
- TSC2 (TSC complex subunit 2)
- WDR6 (WD repeat domain 6)
- XPO1 (exportin 1)
- XPO7 (exportin 7)
- YAP1 (Yes1 associated transcriptional regulator)
- YWHAQ (tyrosine 3-monooxygenase/tryptophan 5-monooxygenase activation protein theta)
